Organism: Homo sapiens
Source: DSigDB
Evidence: PubChem bioassay activity

Targets (12):
- GFER (growth factor, augmenter of liver regeneration): AC50_uM 4.403 uM
- NOD2 (nucleotide binding oligomerization domain containing 2)
- RIPK2 (receptor interacting serine/threonine kinase 2)
- KAT2A (lysine acetyltransferase 2A): Potency 31.6228 uM
- ERAP2 (endoplasmic reticulum aminopeptidase 2): AbsAC200_uM 0.678 uM
- RGS12 (regulator of G protein signaling 12)
- ERAP1 (endoplasmic reticulum aminopeptidase 1): AC50_uM 5.79 uM
- GMNN (geminin DNA replication inhibitor): Potency 14.581 uM
- CYP1A2 (cytochrome P450 family 1 subfamily A member 2)
- KLK7 (kallikrein related peptidase 7)
- GNAI1 (G protein subunit alpha i1)
- NR0B1 (nuclear receptor subfamily 0 group B member 1)

Compound: scopoletin
